# NONMMUG023453

Organism: Mus musculus
Source: miEAA, NPInter mature

microRNAs (2):
- mmu-miR-7a-5p
- mmu-miR-7b-5p
